Set: 4-nitroaniline
Species: Homo sapiens
Database: Harmonizome dataset CTD Gene-Chemical Interactions
Description: A nitroaniline carrying a nitro group at position 4. (Chemical Entities of Biological Interest Ontology, CHEBI_17064)
Link: http://ctdbase.org/detail.go?type=chem&acc=C019498
Set type: chemical
Association: gene-chemical associations by manual literature curation
Measurement: association by literature curation

Genes (9):
KLK1 MPO C1S CYP1A2 CASP3 CYP1A1 DPP7 ALB BCL2
